EPHA7 (EPH receptor A7)
Homo sapiens, KEA3, prePPI library

Content: binding partners predicted by PrePPI

Interacting proteins (414):
WNK2, TNK2, HIPK2, EPHB6, PTPN2, EPHB4, NCK1, SH2B2, TIAM1, OMG, FLT4, ABL2, RAF1, PTPRZ1, MAP2K1, PRKACB, SUMO2, HDAC2, GNA13, CTNNB1, SLIT1, GSK3A, ABL1, MAPK8, NTRK1,
ERBB4, ERBB2, AKT2, TMEM216, DSCAM, FNDC3A, PTK2B, DCLK1, NTRK3, BLK, PLS3, UBR2, ABI1, LYN, STK4, GHR, CACNA1A, YWHAE, EFNB2, VARS1, RHOA, CAMK1G, CASP3, EPHB3, CDK2,
BAG3, PDGFRB, CDK6, TGFBR1, STAT3, IRAK1, EPHA5, CD8A, PLPPR4, ASCL1, SOCS3, SFN, IGDCC4, KIF5C, PRKCI, ROR2, NRCAM, LMTK1, MAP3K3, CAMK2A, GRK2, HLA-DPA1, FGFR3, NRXN1, MARK1,
RASA1, NRP1, HSPA4, FLNA, HERC2, ADNP, TP63, IL7R, ITK, VCAN, BCL2, CDK5, NCK2, BRAF, RIPK1, YWHAB, ATXN1, PRKCZ, TRIB3, CDH4, TAOK2, CCNB1, SHC3, DRAXIN, PTK7,
DOCK7, HRAS, BMPR2, FEZF2, FRK, INSRR, TIE1, EPHA6, CACNG2, FGR, MAPK11, ITGB3, LTK, ARRB2, PRKD1, DDHD2, FER, CSF1R, BRCA1, NTRK2, ESR1, LCP2, NOTCH1, SOCS1, SHC1,
JAM2, HCK, ZAP70, EPHB2, MYCBP2, CDK4, EFNA5, POU4F2, CAMKK2, LIFR, KSR2, JAM3, EPHA10, RPL24, RELN, PCSK9, TEKT2, GSK3B, MAX, PIK3R1, BAIAP2L2, EFNB1, PTPRM, STK3, TRIM28,
TNF, CNTN3, ISL2, SRMS, PTK2, SLIT2, INSR, LRRK2, IL31RA, ROR1, MAPK6, EPHA7, NOTCH4, UNC5C, BMPR1B, GRAPL, FKBP1B, TEK, LRRC4C, YES1, MAPK14, TNIK, GLI2, PDGFRA, MAK,
EPHA4, SOX2, TMEM231, MATK, PICK1, CSNK1E, LEF1, DDR2, GNAO1, AKT1, DGKD, PRKCQ, IRS2, FLT3, MPZL1, BTK, PARD3, EFNA4, FGFR2, BOC, AXL, AFDN, DDR1, THY1, PLEKHA4,
ATP7A, ULK1, BMX, MAPK10, CDK1, FKBP4, FLT1, NRG1, MAPK3, STK25, ACVR2A, CDK9, FGFR1, CSNK2A1, MAP3K10, ALK, CD4, TBX3, EPHA2, NF1, RET, SPTBN4, ITGB4, ARAF, PLK1,
NEFL, BTRC, EPHA3, EFNA1, DAG1, CNKSR2, MAPK8IP1, ANKS3, CDK5R1, GFRA3, MOS, TBR1, MAPK8IP2, CCNT1, NEK1, MAP2K7, NRBP2, YWHAG, PKN1, SYK, PAK2, MAP3K11, ITGA1, CNTN4, GRK1,
JAK1, MAP3K5, DSCAML1, ROS1, SDCBP, SMAD3, ITSN1, MUSK, POU4F1, DRD2, ARAP3, ARAP1, ACVR1, FES, USH1G, RYK, DHH, GNB1, FOXG1, JUN, L1CAM, TP53, EFNB3, VCAM1, LCK,
YWHAQ, RELA, IHH, MAP1LC3A, KDR, NRP2, PAK3, HTT, EP300, ASXL3, PRKCA, ADRB2, UBC, JAK2, PTPRF, MYC, USP33, EPB41L5, COL14A1, TGFB2, ROCK1, EZR, PTPN11, ARHGEF18, ILK,
PTPRT, ATM, ZEB2, FASLG, CNTN2, ALCAM, ESR2, KIT, EPHA8, CSK, DCLK2, YWHAZ, NRXN3, PTPRR, EFNA3, AMIGO1, DLX2, PAK1, JAK3, LINGO1, ROBO1, APP, FYN, BMP7, CDC50A,
SUMO3, TGFBR2, ZFHX4, GRB14, SNCA, SQSTM1, UNC5A, STAT1, PRKACA, EPHB1, BAX, F3, OTOR, PIK3R3, SPTA1, PLXNA3, CAMK2D, IL18, YWHAH, ROBO2, ZNF267, MAPK8IP3, CDH2, EFNA2, NECTIN1,
SEMA4F, EPHA1, BAIAP2, MARK2, PRKCD, PRKCB, TP73, CD7, MAPK1, ASZ1, PRKAA1, MAP3K7, POMK, PTPN1, CDK13, EGFR, SRC, IGF1R, DCC, TNR, POU4F3, CD2AP, PDPK1, STYK1, ULK2,
ALPK3, LIMK1, MAP3K20, MSN, POU3F2, CDH1, LAMB1, CCNG1, ITGA4, KDM6B, KALRN, ARX, CNKSR3, BCAR1, F7, SORBS1, GRB2, MAPKAPK2, INPPL1, NFASC, ERBB3, NKX2-1, TEC, GRK5, NPHP1,
SNAP25, OPHN1, SHH, PGR, CUL3, CSNK2A3, HAPLN2, GRB10, MET, MAP3K4, FGFR4, FN1, CDK8, AR
